HPN
Homo sapiens, Harmonizome dataset MSigDB Cancer Gene Co-expression Modules

hepsin. This gene encodes a type II transmembrane serine protease that may be involved in diverse cellular functions, including blood coagulation and the maintenance of cell morphology. Expression of the encoded protein is associated with the growth and progression of cancers, particularly prostate cancer. The protein is cleaved into a catalytic serine protease chain and a non-catalytic scavenger receptor cysteine-rich chain, which associate via a single disulfide bond. Alternative splicing results in multiple transcript variants. [provided by RefSeq, Jan 2013] (NCBI Entrez Gene Database, 3249)

Link: http://www.broadinstitute.org/gsea/msigdb/cards/GNF2_HPN
Set type: co-expressed gene
Association: gene-gene associations by co-expression of genes across collections of microarray samples
Measurement: gene expression by microarray or RNA-seq

Genes (133):
CYP2A6, LCAT, HSD17B6, GSTM2, PXMP2, CYP4F12, ABCC6, CYP2C9, PCK2, TKFC, ACOX2, PROC, AMBP, ITIH1, C6, HAMP, PRODH2, ZGPAT, SERPINF2, F2, C4BPA, UPB1, C8G, CYP1A2, SLC22A7,
TMEM176B, APOC3, HPN, ASL, CYP2D6, APOA1, APOA2, VTN, PON1, C8A, TAT, CPN2, SERPINC1, FAH, ASGR2, PLG, FTCD, SPP2, SLC25A10, HABP2, C4BPB, SARDH, SLC38A3, ADH6, AGXT,
CYP2B6, ADH1C, HPD, MASP2, CYP4F2, CFB, CYP27A1, CYP2E1, CIDEB, AKR7A3, SERPIND1, GSTM1, TM4SF5, GJB1, HPR, NNMT, ALDOB, ANG, AHSG, PON3, TST, SHMT1, F12, SERPINA6, SERPINA4,
C3, CYP4F11, CEBPA, KHK, HGFAC, APCS, SDS, CES1, SLC10A1, QPRT, ECHS1, F10, HAAO, HMGCL, HMGCS2, HP, UGT2B28, RBP4, FETUB, PCK1, TMPRSS6, RDH16, CYP4A11, SLC27A5, APOC4,
MAT1A, TMEM176A, APOC1, ITIH4, PEMT, APOH, CDHR5, ALDH1L1, ATF5, ZG16, ORM1, APOC2, IGFALS, RARRES2, ANGPTL8, ITIH3, GAMT, HPX, ORM2, HRG, SERPING1, DCXR, PIPOX, SLC22A1, CES2,
CYP2C8, GSTZ1, APOF, C8B, ALDH4A1, GNMT, SAA4, ASS1
